Gene set: Protein complex (part 1 of 2)
Species: Homo sapiens
Database: Enrichr library Jensen COMPARTMENTS
Set type: proteins located in a subcellular compartment
Resource: http://compartments.jensenlab.org/

Genes (3794):
A1CF ABAT ABCA2 ABCA7 ABCB6 ABCB8 ABCC8 ABCC9 ABCD4 ABCF2 ABCG5 ABCG8 ABHD12 ABHD6 ABI1 ABI2 ABRAXAS1 ABRAXAS2 ABT1 ABTB1 ABTB2 ABTB3 ACIN1 ACLY ACR
ACTA2 ACTB ACTG1 ACTG2 ACTL6A ACTL6B ACTL7A ACTN4 ACTR10 ACTR1A ACTR1B ACTR2 ACTR3 ACTR3B ACTR3C ACTR5 ACTR8 ACVR1 ACVR1B ACVR1C ACVR2A ACVR2B ADAM8 ADAT2 ADCYAP1R1
ADD1 ADD2 ADGRV1 ADIPOQ ADRA2A ADRB2 ADRB3 ADRM1 AEBP2 AFAP1L1 AFF1 AFF4 AFG3L2 AFTPH AGL AGO2 AHCTF1 AHI1 AHR AHSP AIF1L AIM2 AIMP1 AIP AJUBA
AKAP4 AKAP6 AKAP9 AKIRIN2 AKT1 AKT1S1 AKTIP ALB ALG13 ALK ALS2 ALX1 ALX4 ALYREF AMFR AMIGO1 ANAPC1 ANAPC10 ANAPC11 ANAPC13 ANAPC15 ANAPC16 ANAPC2 ANAPC4 ANAPC5
ANAPC7 ANG ANKIB1 ANKRD1 ANKZF1 ANO1 ANO2 ANO6 ANP32E ANXA1 ANXA2 AP1B1 AP1G1 AP1G2 AP1M1 AP1M2 AP1S1 AP1S2 AP1S3 AP2A1 AP2A2 AP2B1 AP2M1 AP2S1 AP3B1
AP3B2 AP3D1 AP3M1 AP3M2 AP3S1 AP3S2 AP4B1 AP4E1 AP4M1 AP5B1 AP5M1 AP5S1 AP5Z1 APAF1 APBB1 APBB1IP APC APC2 APEX1 APH1A APH1B APOBEC3F APOBEC3G APOO APOOL
APP APPBP2 AR ARCN1 ARHGEF2 ARHGEF5 ARHGEF7 ARID1A ARID1B ARID2 ARID4A ARIH1 ARIH2 ARK2C ARL6 ARL6IP1 ARNT ARNT2 ARPC1A ARPC1B ARPC2 ARPC3 ARPC4 ARPC5 ARPC5L
ASB10 ASB14 ASB15 ASB16 ASB18 ASB2 ASB3 ASB4 ASCC1 ASCL1 ASCL2 ASCL3 ASCL4 ASCL5 ASF1A ASF1B ASH2L ASPH ASXL1 ATF1 ATF3 ATF4 ATF5 ATF7IP ATG12
ATG13 ATG14 ATG3 ATG5 ATM ATP12A ATP1A1 ATP1A2 ATP1A3 ATP1A4 ATP1B1 ATP1B2 ATP1B3 ATP1B4 ATP23 ATP2A1 ATP2A2 ATP2B4 ATP4B ATP5F1A ATP5F1B ATP5F1C ATP5F1D ATP5F1E ATP5F1EP2
ATP5MC1 ATP5MC2 ATP5MC3 ATP5ME ATP5MF ATP5MG ATP5MGL ATP5MJ ATP5MK ATP5PB ATP5PD ATP5PF ATP5PO ATP6AP1 ATP6AP1L ATP6V0A1 ATP6V0A2 ATP6V0A4 ATP6V0B ATP6V0C ATP6V0D1 ATP6V0D2 ATP6V0E1 ATP6V0E2 ATP6V1A
ATP6V1B1 ATP6V1B2 ATP6V1C1 ATP6V1C2 ATP6V1D ATP6V1E1 ATP6V1E2 ATP6V1F ATP6V1G1 ATP6V1G2 ATP6V1G3 ATP6V1H ATRX ATXN7 ATXN7L3 AUP1 AURKA AURKB AURKC AXIN1 AXIN2 B2M B9D1 B9D2 BABAM1
BABAM2 BACC1 BACH1 BACH2 BAG6 BAHCC1 BAHD1 BAK1 BAP1 BARD1 BARX2 BAX BAZ1A BAZ2A BBIP1 BBS1 BBS2 BBS4 BBS5 BBS7 BBS9 BCAS2 BCAS4 BCCIP BCKDHA
BCKDHB BCKDK BCL10 BCL2 BCL2L1 BCL2L11 BCL3 BCR BCS1L BDP1 BECN1 BEST1 BEST2 BEST3 BEST4 BET1 BET1L BEX1 BIN2 BIRC2 BIRC3 BIRC5 BLOC1S1 BLOC1S2 BLOC1S3
BLOC1S4 BLOC1S5 BLOC1S6 BMAL1 BMAL2 BMF BMI1 BMP2 BMPR1A BMPR1B BNIP1 BOD1 BOD1L2 BOP1 BPTF BRAP BRCA1 BRCA2 BRCC3 BRD1 BRD7 BRD8 BRF1 BRK1 BRMS1
BRMS1L BRPF1 BRPF3 BSND BSX BTBD1 BTBD16 BTBD18 BTBD2 BTBD3 BTBD6 BTBD9 BTRC BUB1 BUB1B BUB3 BUD13 C10orf120 C1D C1QA C1QB C1QC C1QL1 C1QL2 C1QL3
C1QL4 C1QTNF1 C1QTNF2 C1QTNF3 C1QTNF5 C1QTNF6 C1QTNF7 C1QTNF8 C1QTNF9 C1QTNF9B C5 C6 C7 C8A C8B C8G C9 CAB39 CACNA1A CACNA1B CACNA1C CACNA1D CACNA1E CACNA1F CACNA1G
CACNA1H CACNA1I CACNA1S CACNA2D1 CACNA2D2 CACNA2D3 CACNA2D4 CACNB1 CACNB2 CACNB3 CACNB4 CACNG1 CACNG2 CACNG3 CACNG4 CACNG5 CACNG6 CACNG7 CACNG8 CACUL1 CACYBP CAD CALR CAMK1G CAMK2D
CAND1 CANX CAPG CAPN3 CAPRIN2 CAPZA1 CAPZA2 CAPZA3 CAPZB CARD10 CARD8 CARHSP1 CARM1 CARMIL1 CARMIL2 CASC3 CASP1 CASP10 CASP3 CASP4 CASP5 CASP8 CASP9 CASQ2 CATSPER1
CATSPER2 CATSPER3 CATSPER4 CATSPERB CATSPERD CATSPERE CATSPERG CAV1 CAV2 CAV3 CAVIN1 CAVIN3 CBFB CBL CBLL1 CBR4 CBX2 CBX4 CBX5 CBX6 CBX7 CBX8 CC2D2A CCAR2 CCBE1
CCDC102A CCDC8 CCIN CCM2 CCNA1 CCNA2 CCNB1 CCNC CCND1 CCND2 CCND3 CCNE1 CCNE2 CCNF CCNH CCNK CCNL1 CCNL2 CCNQ CCNT1 CCNT2 CCNY CCP110 CCSAP CCT2
CCT3 CCT4 CCT5 CCT6A CCT6B CCT7 CCT8 CD14 CD19 CD200R1 CD247 CD28 CD2AP CD34 CD3D CD3E CD3G CD4 CD40 CD44 CD74 CD79A CD79B CD80 CD8A
CD8B CDC16 CDC20 CDC23 CDC26 CDC27 CDC37 CDC45 CDC5L CDC73 CDCA5 CDCA8 CDH1 CDH2 CDK12 CDK13 CDK14 CDK2 CDK4 CDK5 CDK5R1 CDK5R2 CDK5RAP3 CDK6 CDK7
CDK8 CDK9 CDKN1A CDKN1B CDKN2A CDKN2D CDX2 CEBPA CEBPB CECR2 CENPA CENPC CENPE CENPF CENPH CENPI CENPK CENPM CENPN CENPO CENPS CENPT CENPU CENPV CENPW
CEP164 CEP250 CEP290 CEP76 CEP83 CEP89 CEP97 CETN2 CFAP206 CFAP263 CFDP1 CFLAR CFTR CGN CGNL1 CHAF1A CHAF1B CHAMP1 CHCHD3 CHCHD6 CHD3 CHD4 CHD5 CHD8 CHM
CHML CHMP1A CHMP1B CHMP2A CHMP2B CHMP3 CHMP4A CHMP4B CHMP4C CHMP6 CHMP7 CHRAC1 CHRNA1 CHRNA10 CHRNA2 CHRNA3 CHRNA4 CHRNA5 CHRNA6 CHRNA7 CHRNA9 CHRNB1 CHRNB2 CHRNB3 CHRNB4
CHRND CHRNE CHRNG CHTF18 CHTF8 CHTOP CHUK CIAO1 CIAO2B CIAO3 CIC CISD2 CKAP5 CKS1B CKS1BP7 CKS2 CLASP1 CLASP2 CLCC1 CLCF1 CLCN1 CLCN2 CLCNKA CLCNKB CLDN17
CLIC1 CLIC2 CLIC3 CLIC4 CLIC5 CLIC6 CLIP1 CLIP2 CLNS1A CLOCK CLP1 CLPP CLPX CLSTN3 CLTA CLTB CLTC CLTCL1 CLU CNEP1R1 CNGA3 CNGB1 CNGB3 CNIH2 CNIH3
CNOT1 CNOT10 CNOT11 CNOT12 CNOT2 CNOT3 CNOT6 CNOT6L CNOT7 CNOT8 CNOT9 CNST CNTFR CNTN2 CNTNAP1 CNTNAP2 COG1 COG2 COG3 COG4 COG5 COG6 COG7 COG8 COL10A1
COL11A1 COL12A1 COL13A1 COL14A1 COL15A1 COL16A1 COL17A1 COL18A1 COL19A1 COL1A1 COL1A2 COL20A1 COL21A1 COL22A1 COL23A1 COL24A1 COL25A1 COL27A1 COL28A1 COL2A1 COL3A1 COL4A1 COL4A2 COL4A3 COL4A4
COL4A5 COL4A6 COL5A1 COL5A2 COL5A3 COL6A1 COL6A2 COL6A3 COL6A5 COL6A6 COL7A1 COL8A1 COL8A2 COL9A1 COL9A2 COL9A3 COLEC10 COLEC11 COLEC12 COLQ COMMD1 COPA COPB1 COPB2 COPE
COPG1 COPG2 COPS2 COPS3 COPS4 COPS5 COPS6 COPS7A COPS7B COPS8 COPS9 COPZ1 COPZ2 CORO1A CORO1C CORO2A COX10 COX15 COX4I1 COX4I2 COX5A COX5B COX6A1 COX6A2 COX7B
COX7B2 COX7C COX8A COX8C COXFA4 COXFA4L2 COXFA4L3 CPAP CPEB3 CPLX1 CPLX2 CPS1 CPSF1 CPSF2 CPSF3 CPSF4 CPSF4L CPSF6 CPSF7 CPT1C CR1L CR2 CRB2 CRB3 CRBN
CRCP CREB1 CREBBP CREG1 CREM CRLF1 CRNKL1 CSDE1 CSF1 CSF1R CSF2RB CSNK1A1 CSNK2A1 CSNK2B CSTF2 CSTF2T CTBP1 CTBP2 CTDNEP1 CTDP1 CTHRC1 CTLA4 CTNNA1 CTNNB1 CTNNBIP1
CTNNBL1 CTR9 CTTN CTU2 CUL1 CUL2 CUL3 CUL4A CUL4B CUL5 CUL7 CUL9 CXADR CXXC1 CYB5R3 CYBA CYBB CYC1 CYCS CYFIP1 DAB2IP DACH1 DACH2 DAD1 DAG1
DAXX DBNL DBT DCAF10 DCAF11 DCAF12 DCAF13 DCAF16 DCAF17 DCAF4 DCAF5 DCAF6 DCAF7 DCAF8 DCLRE1C DCN DCTN1 DCTN2 DCTN3 DCTN4 DCTN5 DCTN6 DCUN1D1 DCUN1D2 DCUN1D3
DCUN1D4 DCUN1D5 DCX DDB1 DDB2 DDIT3 DDOST DDR1 DDX1 DDX20 DDX39B DEAF1 DEPDC1 DEPDC5 DERL1 DGCR8 DGKI DHTKD1 DHX9 DIABLO DIPK2A DIS3 DIS3L DIS3L2 DISC1
DKFZP686D09174 DLAT DLD DLG1 DLG3 DLG4 DLST DMAC2L DMAP1 DMBX1 DMD DMXL1 DMXL2 DNAAF2 DNAH1 DNAH10 DNAH11 DNAH12 DNAH14 DNAH17 DNAH2 DNAH3 DNAH5 DNAH6 DNAH7
DNAH8 DNAH9 DNAI1 DNAI2 DNAJB11 DNAJC10 DNAJC19 DNAJC28 DNAJC3 DNAL4 DNALI1 DNHD1 DNM1 DNM1L DNM2 DNTTIP1 DOCK1 DOT1L DPF1 DPF3 DPM1 DPM2 DPM3 DPP6 DPY30
DPYSL2 DPYSL3 DR1 DROSHA DSCC1 DSN1 DTL DTNA DTNBP1 DVL1 DVL3 DYDC1 DYDC2 DYNC1H1 DYNC1I1 DYNC1I2 DYNC1LI1 DYNC1LI2 DYNC2H1 DYNC2LI1 DYNLL1 DYNLL2 DYNLRB1 DYNLRB2 DYNLT1
DYNLT2 DYNLT3 DYRK2 DZIP1 E2F1 E2F2 E2F3 E2F4 E2F5 E2F6 E2F7 E2F8 EAF1 EAF2 ECD ECPAS ECT2 EDA EEA1 EED EEF1A1 EEF1A2 EEF1B2 EEF1D EGF
EGFR EID3 EIF2A EIF2B1 EIF2B2 EIF2B3 EIF2B4 EIF2B5 EIF2S1 EIF2S2 EIF3A EIF3B EIF3C EIF3CL EIF3D EIF3E EIF3F EIF3G EIF3H EIF3I EIF3J EIF3K EIF3L EIF3M EIF4A1
EIF4A2 EIF4A3 EIF4B EIF4E EIF4E1B EIF4E2 EIF4E3 EIF4EBP1 EIF4EBP3 EIF4G1 EIF4G2 EIF4G3 EIF4H ELANE ELL ELL2 ELL3 ELMO1 ELOA ELOA2 ELOA3BP ELOA3DP ELOA3P ELOB ELOC
ELOF1 ELP1 ELP2 ELP3 ELP4 ELP5 ELP6 EMC1 EMC10 EMC2 EMC3 EMC4 EMC6 EMC7 EMC8 EMC9 EME1 EME2 EMID1 EMILIN1 EMILIN2 EML1 EML2 ENC1 ENG
ENO1 ENO2 ENO3 ENO4 ENY2 EP300 EP400 EPAS1 EPB41 EPC1 EPC2 EPN2 EPPIN EPPIN-WFDC6 EPRS1 EPS15 EPS15L1 EPS8 EPS8L1 EPS8L2 ERBB2 ERBB3 ERBB4 ERC1 ERCC1
ERCC2 ERCC3 ERCC4 ERCC6 ERCC6L ERCC8 ERLIN1 ERLIN2 ERN1 ERN2 ESPN ETFB ETFDH ETS1 ETV3 EXD1 EXOC1 EXOC2 EXOC3 EXOC3L1 EXOC3L2 EXOC3L4 EXOC4 EXOC5 EXOC6
EXOC6B EXOC7 EXOC8 EXOG EXOSC1 EXOSC10 EXOSC2 EXOSC3 EXOSC4 EXOSC5 EXOSC6 EXOSC7 EXOSC8 EXOSC9 EXT2 EYA1 EYA3 EZH1 EZH2 F3 F7 FAAP100 FAAP20 FAAP24 FABP1
FADD FAF1 FAF2 FAM186B FAM21D FANCA FANCB FANCC FANCE FANCF FANCG FANCL FANCM FARSA FARSB FAS FBF1 FBH1 FBXL12 FBXL15 FBXL19 FBXL2 FBXL22 FBXL3 FBXL4
FBXL5 FBXL7 FBXO10 FBXO11 FBXO15 FBXO17 FBXO2 FBXO21 FBXO24 FBXO25 FBXO27 FBXO28 FBXO31 FBXO32 FBXO39 FBXO4 FBXO44 FBXO6 FBXO7 FBXO8 FBXO9 FBXW11 FBXW4 FBXW5 FBXW7
FBXW8 FCER1G FCN1 FCN2 FCN3 FCRL5 FEN1 FERMT1 FERMT2 FERMT3 FGA FGB FGFR1 FGG FGL1 FGL2 FH FHIP1B FIGLA FIP1L1 FIS1 FKBP1B FKBP4 FKRP FLNA
FLOT1 FLOT2 FLT1 FLT3 FLT4 FMR1 FN1 FNTA FNTB FOS FOXE3 FOXF1 FOXF2 FOXH1 FOXP3 FOXRED1 FSCN1 FSCN2 FSCN3 FTH1 FTL FXYD1 FXYD2 FXYD3 FZD1
FZD8 GABARAP GABBR1 GABBR2 GABRA1 GABRA2 GABRA3 GABRA4 GABRA5 GABRA6 GABRB1 GABRB2 GABRB3 GABRD GABRE GABRG1 GABRG2 GABRG3 GABRP GABRQ GABRR1 GABRR2 GABRR3 GAN GANAB
GAPDH GATA1 GATA2 GATA3 GATA4 GATA5 GATA6 GATAD2A GATAD2B GATB GATC GCH1 GCHFR GCLC GCLM GCM1 GCSH GDF11 GDI1 GEMIN2 GEMIN4 GEMIN5 GEMIN6 GEMIN7 GEMIN8
GET4 GFI1 GFI1B GGA1 GGA2 GGA3 GHR GINS2 GINS4 GJA1 GJA10 GJA3 GJA4 GJA5 GJA8 GJA9 GJB1 GJB2 GJB3 GJB4 GJB5 GJB6 GJB7 GJC1 GJC2
GJC3 GJD2 GJD3 GJD4 GJE1 GLDC GLDN GLE1 GLI3 GLMN GLRA1 GLRA2 GLRA3 GLRA4 GLRB GLUL GM2A GMCL1 GMPR GMPR2 GNA12 GNA13 GNA14 GNA15 GNAI1
GNAI2 GNAI3 GNAO1 GNAS GNAT1 GNAT2 GNAT3 GNAZ GNB1 GNB2 GNG10 GNG11 GNG12 GNG13 GNG2 GNG3 GNG4 GNG5 GNG7 GNG8 GNGT1 GNGT2 GOLGA3 GOLGA7 GOLGA7B
GOPC GOSR1 GOSR2 GOT2 GPAA1 GPATCH11 GPD1 GPD1L GPD2 GPN3 GPR101 GPR119 GPR160 GPR20 GPR37 GPR37L1 GPR61 GPR62 GPR63 GPR84 GPRC5C GPS1 GPS2 GRB2 GRIA1
GRIA2 GRIA3 GRIA4 GRID2 GRIK2 GRIK4 GRIK5 GRIN1 GRIN2A GRIN2B GRIN2C GRIN2D GRIN3A GRIN3B GRM1 GRM7 GRPEL1 GRPEL2 GSC GSDMD GSK3A GSK3B GSN GSPT1 GSPT2
GSTP1 GTF2A1 GTF2A1L GTF2A2 GTF2B GTF2E1 GTF2E2 GTF2F1 GTF2F2 GTF2H1 GTF2H2 GTF2H2C GTF2H3 GTF2H4 GTF2H5 GTF3C1 GTF3C2 GTF3C3 GTF3C4 GTF3C5 GTF3C6 GTPBP1 GUCY1A1 GUCY1A2 GUCY1B1
GUCY2C GUCY2D GUCY2F H1-0 H1-1 H1-10 H1-2 H1-3 H1-4 H1-5 H1-6 H1-8 H2AB1 H2AB3 H2AC1 H2AC11 H2AC12 H2AC13 H2AC14 H2AC15 H2AC16 H2AC17 H2AC18 H2AC20 H2AC21
H2AC25 H2AC4 H2AC6 H2AC7 H2AC8 H2AJ H2AX H2AZ1 H2AZ2 H2BC1 H2BC10 H2BC11 H2BC12 H2BC13 H2BC14 H2BC15 H2BC17 H2BC18 H2BC21 H2BC26 H2BC3 H2BC4 H2BC5 H2BC6 H2BC7
H2BC8 H2BC9 H2BW1 H2BW2 H3-3A H3-3B H3-4 H3-5 H3C1 H3C10 H3C11 H3C12 H3C15 H3C2 H3C3 H3C4 H3C6 H3C7 H3C8 H4C1 H4C11 H4C12 H4C13 H4C14 H4C15
H4C16 H4C2 H4C3 H4C4 H4C5 H4C6 H4C7 H4C8 H4C9 HADHA HAND1 HAND2 HAT1 HAUS1 HAUS2 HAUS3 HAUS4 HAUS5 HAUS6 HAUS7 HAUS8 HAX1 HBA1 HBA2 HBB
HBD HBE1 HBG1 HBG2 HBM HBQ1 HBZ HCFC1 HCLS1 HCN2 HDAC1 HDAC10 HDAC11 HDAC2 HDAC3 HDAC4 HDAC5 HDAC6 HDAC7 HDAC8 HDAC9 HDGF HEATR1 HELT HEMK2
HERPUD1 HES6 HEY2 HFE HGS HIF1A HIGD1A HINT1 HIPK2 HIRA HJURP HJV HLA-A HLA-B HLA-C HLA-DMA HLA-DMB HLA-DOA HLA-DOB HLA-DPA1 HLA-DPB1 HLA-DQA2 HLA-DRA HLA-DRB1 HLA-DRB5
HLA-E HLA-F HLA-G HM13 HMGA1 HMGA2 HMGB2 HMGXB4 HNF1A HNF1B HNRNPAB HNRNPC HNRNPK HNRNPU HOOK1 HOOK2 HOOK3 HOXA10 HOXA11 HOXA9 HOXB13 HOXD12 HP HP1BP3 HPS1
HPS3 HPS4 HPS5 HPS6 HSF1 HSP90AA1 HSP90B1 HSPA1L HSPA2 HSPA5 HSPA8 HSPB1 HSPD1 HTR3A HTR3B HTRA2 HTT HUS1 HUS1B HYAL2 HYOU1 ICE1 ICE2 ID2 IDE
IFNL1 IFNLR1 IFT122 IFT140 IFT172 IFT20 IFT22 IFT25 IFT27 IFT38 IFT43 IFT46 IFT52 IFT54 IFT56 IFT57 IFT70A IFT70B IFT74 IFT80 IFT81 IFT88 IGF1 IGF1R IGF2BP1
IGF2R IGFALS IGFBP3 IGFBP5 IGLL1 IGLL5 IKBKB IKBKG IKZF1 IL10RB IL12A IL12B IL12RB1 IL13RA1 IL23A IL23R IL4R IL6 IL6R IL6ST ILK IMMP1L IMMP2L IMMT IMP3
IMP4 IMPG2 INCENP ING2 ING3 ING4 ING5 INHA INHBA INIP INO80 INO80B INO80C INO80E INSIG1 INSIG2 INSM1 INSR INSRR INTS1 INTS10 INTS11 INTS12 INTS2 INTS3
INTS4 INTS5 INTS6 INTS7 INTS8 INTS9 IPO4 IQGAP1 IRAK1 IRF4 IRS1 ISY1 ISY1-RAB43 ITGA1 ITGA10 ITGA11 ITGA2 ITGA2B ITGA3 ITGA4 ITGA5 ITGA6 ITGA7 ITGA8 ITGA9
ITGAD ITGAE ITGAL ITGAM ITGAV ITGAX ITGB1 ITGB2 ITGB3 ITGB3BP ITGB4 ITGB5 ITGB6 ITGB7 ITGB8 ITLN1 ITPR1 ITPR2 ITPR3 IVNS1ABP J3KTN4 JADE1 JADE2 JADE3 JARID2
JAZF1 JCHAIN JPH1 JPH2 JPH3 JPH4 JUN JUNB JUND JUP KANSL1 KANSL1L KANSL2 KANSL3 KARS1 KASH5 KAT14 KAT2A KAT2B KAT5 KAT6A KAT6B KAT7 KAT8 KATNB1
KBTBD11 KBTBD12 KBTBD13 KBTBD2 KBTBD3 KBTBD4 KBTBD6 KBTBD7 KBTBD8 KCNA1 KCNA10 KCNA2 KCNA3 KCNA4 KCNA5 KCNA6 KCNA7 KCNAB1 KCNAB2 KCNB1 KCNB2 KCNC1 KCNC2 KCNC3 KCNC4
KCND1 KCND2 KCND3 KCNE1 KCNE2 KCNE3 KCNE5 KCNF1 KCNG1 KCNG2 KCNG3 KCNG4 KCNH1 KCNH2 KCNH4 KCNIP1 KCNIP2 KCNIP3 KCNIP4 KCNJ1 KCNJ11 KCNJ14 KCNJ16 KCNJ2 KCNJ3
KCNJ4 KCNJ5 KCNJ6 KCNJ8 KCNK1 KCNK2 KCNK4 KCNK6 KCNMA1 KCNMB1 KCNMB2 KCNMB3 KCNMB4 KCNN4 KCNQ1 KCNQ2 KCNQ3 KCNQ4 KCNQ5 KCNS1 KCNS2 KCNS3 KCNT1 KCNT2 KCNU1
KCNV1 KCNV2 KCTD10 KCTD13 KCTD16 KCTD17 KCTD2 KCTD5 KCTD8 KDM1A KDM6A KEAP1 KGD4 KHDRBS1 KIDINS220 KIF11 KIF12 KIF13A KIF13B KIF14 KIF15 KIF16B KIF17 KIF18A KIF18B
